GO term: negative regulation of somatostatin secretion
Species: Gallus gallus
Database: Gene Ontology annotations
Description: Any process that decreases the rate, frequency, extent of the regulated release of somatostatin from secretory granules in the D cells of the pancreas.
Identifier: GO:0090275
Parent terms: is a regulation of somatostatin secretion; is a negative regulation of peptide hormone secretion
Regulates: negatively regulates somatostatin secretion
Aspect: biological process
Evidence codes: IEA electronic annotation

Genes annotated directly (1):
- FFAR4 (free fatty acid receptor 4): involved in, IEA
